Organism: Danio rerio
Source: FishEnrichr library Phenotype GeneRIF Predicted zscore
Set type: genes predicted for the term from their co-expression with genes already linked to it

Genes (88):
nxph1 en2a mlc1 slc6a5 ncs1a myo18aa zbtb4 oxt glra1 smyd1a olfm1a fez1 otx2b gja2 cdk5r1b mtbl synj1 cav3 mef2ca chrnd macf1a stac3 thrb vat1 mybpc2b
epha4a ngs sptan1 snap25a camk2n2b slc17a7a atp1a2a appa cacng2a tnni2a.4 robo2 mylpfa nr2f1a gsk3ba appb tnnt3a cacna1ab gja1b cplx2a clstn1 dmxl2 shox neurod1 crhb foxo3b
eno2 ccdc136b arnt2 lurap1 chd5 kif1b pou3f2b pax6a scn8aa cacna1aa nr2f2 myhz2 tmod4 map1b gap43 slc4a4a mbpa kidins220b apc cntn1b s100b smyhc1 camk2g1 pgk1 atp6v1aa
diras1a dpysl3 ntrk3a pvalb7 dpysl2b ndrg4 slc1a2b actn3a vamp2 bhlhe22 fat1a gabrb2a fabp7a

Gene list: neuromuscular synaptic transmission
